microRNA set: KNG1
Species: Homo sapiens
Database: miEAA, miRTarBase mature

microRNAs (1):
hsa-miR-128-3p
